Translesion synthesis by REV1
Rattus norvegicus, Reactome, Enrichment Map gene sets

Identifier: 10184207
Note: members projected from human orthologs

Genes (16):
Mad2l2, Pcna, Rev1, Rev3l, Rfc1, Rfc2, Rfc3, Rfc4, Rfc5, Rpa1, Rpa2, Rpa3, Rps27a, Ubb, Ubbl1, Ubc
